# X-linked epilepsy with variable learning disabilities and behavior disorders

Organism: Xenopus tropicalis
Source: Alliance of Genome Resources disease annotations
Evidence codes: IEA electronic annotation

An epilepsy characterized by epilepsy with variable learning disabilities and behavioral disorders in some patients that has material basis in heterozygous or hemizygous mutation in the SYN1 gene on chromosome Xp11.3-p11.2.

Associated genes (1):
- syn1 (synapsin I): implicated via orthology, IEA based on SYN1 (Hsa)

Identifier: DOID:0112122
Synonyms: EPILX; EPILX1; X-linked bathing epilepsy; X-linked epilepsy 1 with variable learning disabilities and behavior disorders; X-linked epilepsy-learning disabilities-behavior disorders syndrome; X-linked epilepsy with reflex bathing seizures
Parent terms: is a Epilepsy, X-linked, with or without impaired intellectual development and dysmorphic features
